Organism: Caenorhabditis elegans
Source: Gene Ontology annotations
Aspect: cellular component
Evidence codes: IDA direct assay; IEA electronic annotation

Genes annotated directly (8):
- ced-1 (Cell death abnormality protein 1): located in, IDA PMID:20133524
- vps-34 (Phosphatidylinositol 3-kinase catalytic subunit type 3): located in, IEA
- dyn-1 (Dynamin): located in, IDA PMID:18425118
- piki-1 (Phosphatidylinositol 3-kinase piki-1): located in, IEA
- src-1 (Tyrosine protein-kinase src-1): located in, IDA PMID:20226672; IEA
- mtm-1 (Phosphatidylinositol-3,5-bisphosphate 3-phosphatase mtm-1): located in, IEA
- epn-1 (ENTH domain-containing protein): located in, IDA PMID:23861060
- ina-1 (Integrin alpha ina-1): located in, IDA PMID:20226672; IEA

GO term: phagocytic cup
An invagination of the cell membrane formed by an actin dependent process during phagocytosis. Following internalization it is converted into a phagosome.
Identifier: GO:0001891
Parent terms: is a cellular anatomical structure; part of plasma membrane
